Organism: Homo sapiens
Source: MSigDB 2026.2.Hs, KEGG MEDICUS pathways

Members (5):
- GNAI2 (G protein subunit alpha i2)
- CCR5 (C-C motif chemokine receptor 5)
- GNAI3 (G protein subunit alpha i3)
- CXCR4 (C-X-C motif chemokine receptor 4)
- GNAI1 (G protein subunit alpha i1)

Gene list: KEGG_MEDICUS_PATHOGEN_HIV_GP120_TO_CXCR4_GNAI_PI3K_BAD_SIGNALING_PATHWAY
Pathway Definition from KEGG: Env -> (CXCR4,CCR5) -> GNAI. HIV gp120 to CXCR4-GNAI-PI3K-BAD signaling pathway. Pathway ID: N00431. Pathway type: Pathogen. Pathway class: nt06533 Chemokine signaling.
Exact source: N00431
